Adult Epithelioid Hemangioendothelioma
Homo sapiens, DisGeNET, all sources

UMLS: C3900104
Class: Neoplastic Process

Score 0.1 to 0.3 (1):
CAMTA1

Score below 0.1, mostly text-mined (25):
- WWTR1 (WW domain containing transcription regulator 1)
- TFE3 (transcription factor binding to IGHM enhancer 3)
- CD34 (CD34 molecule)
- ERG (ETS transcription factor ERG)
- FOSB (FosB proto-oncogene, AP-1 transcription factor subunit)
- PECAM1 (platelet and endothelial cell adhesion molecule 1)
- PGF (placental growth factor)
- VEGFA (vascular endothelial growth factor A)
- YAP1 (Yes1 associated transcriptional regulator)
- CAV1 (caveolin 1)
- ETV4 (ETS variant transcription factor 4)
- FLI1 (Fli-1 proto-oncogene, ETS transcription factor)
- FLII (FLII actin remodeling protein)
- FLT4 (fms related receptor tyrosine kinase 4)
- NR6A1 (nuclear receptor subfamily 6 group A member 1)
- KDR (kinase insert domain receptor)
- MDM2 (MDM2 proto-oncogene)
- MYC (MYC proto-oncogene, bHLH transcription factor)
- PHF1 (PHD finger protein 1)
- ROS1 (ROS proto-oncogene 1, receptor tyrosine kinase)
- SST (somatostatin)
- TP53 (tumor protein p53)
- CIC (capicua transcriptional repressor)
- SMUG1 (single-strand-selective monofunctional uracil-DNA glycosylase 1)
- INTU (inturned planar cell polarity protein)
